Cell type: Oligodendrocytes, Hippocampus
Species: Mus musculus
Database: singleCellBase
Subtypes: Oligodendrocyte precursors
Papers: bigSCale:an analytical framework for big-scale single-cell data | In Vivo Chimeric Alzheimer Disease Modeling of Apolipoprotein E4 Toxicity in Human Neurons | Developmental, cellular, and behavioral phenotypes in a Mouse model of congenital hypoplasia of the dentate gyrus
Tissue: Hippocampus

Markers, PMID 29724792 (1):
Plp1

Markers, PMID 32726626 (2):
Mbp, Plp1

Markers, PMID 33084572 (5):
- Fh12
- Neurod2 (neurogenic differentiation 2)
- Nrgn (neurogranin)
- Nrn1 (neuritin 1)
- Slc17a7 (solute carrier family 17 (sodium-dependent inorganic phosphate cotransporter), member 7)

Markers, PMID 33084572 (5):
Neurod2 Fh12 Slc17a7 Nrn1 Nrgn
